Organism: Sus scrofa
Source: Gene Ontology annotations
Aspect: biological process
Evidence codes: IEA electronic annotation

Genes annotated directly (2):
- BMP2 (bone morphogenetic protein 2): involved in, IEA
- ENG (endoglin): involved in, IEA

GO term: atrioventricular canal morphogenesis
The developmental process by which an atrioventricular canal is generated and organized.
Identifier: GO:1905222
Synonyms: atrial canal morphogenesis; atrio-ventricular canal morphogenesis; AV canal morphogenesis; AVC morphogenesis
Parent terms: is a anatomical structure morphogenesis; part of atrioventricular canal development
